Disease: congenital stationary night blindness 1B
Species: Homo sapiens
Database: Rat Genome Database disease ontology annotations
Description: A congenital stationary night blindness characterized by autosomal recessive inheritance that has material basis in mutation in the GRM6 gene on chromosome 5q35.
Identifier: DOID:0110865
Synonyms: congenital stationary night blindness 1B autosomal recessive; congenital stationary night blindness, type 1B; CSNB1B
Parent terms: is a congenital stationary night blindness; is a autosomal recessive disease
Evidence codes: IAGP association of genotype and phenotype; ISS sequence or structural similarity

Genes annotated directly (2):
- GRM6 (glutamate metabotropic receptor 6): IAGP from OMIM; IAGP from ClinVar PMID:15781871; IAGP from ClinVar PMID:16249515; 3 more
- GPR179 (G protein-coupled receptor 179): IAGP from ClinVar PMID:25741868
